# determination of dorsal identity

Organism: Xenopus laevis
Source: Gene Ontology annotations
Aspect: biological process
Evidence codes: IMP mutant phenotype; ISS sequence or structural similarity

Determination of the identity of part of an organism or organ where those parts are of the type that occur in the dorsal region. Identity is considered to be the aggregate of characteristics by which a structure is recognized.

Genes annotated directly (3):
- grem1.L (gremlin 1, DAN family BMP antagonist L homeolog): acts upstream of or within, IMP PMID:9660951
- nbl1.L (NBL1, DAN family BMP antagonist L homeolog): acts upstream of or within, IMP PMID:9660951
- cer1.S (cerberus 1, DAN family BMP antagonist S homeolog): acts upstream of or within, ISS PMID:9660951

Identifier: GO:0048263
Parent terms: is a dorsal/ventral pattern formation; part of determination of dorsal/ventral asymmetry
